# positive regulation of synaptic transmission, GABAergic

Organism: Caenorhabditis elegans
Source: Gene Ontology annotations
Aspect: biological process
Evidence codes: IBA biological aspect of ancestor; IGI genetic interaction; IMP mutant phenotype

Any process that activates, maintains or increases the frequency, rate or extent of GABAergic synaptic transmission, the process of communication from a neuron to another neuron across a synapse using the neurotransmitter gamma-aminobutyric acid (GABA).

Genes annotated directly (4):
- nca-2 (Ion transport domain-containing protein): involved in, IGI with unc-77 PMID:18336069; IBA
- unc-75 (RRM domain-containing protein): involved in, IMP PMID:12906792
- unc-77 (Sodium leak channel NALCN): involved in, IBA
- mec-15 (F-box/WD repeat-containing protein mec-15): involved in, IMP PMID:23527112

Identifier: GO:0032230
Synonyms: up regulation of synaptic transmission, GABAergic; up-regulation of synaptic transmission, GABAergic; upregulation of synaptic transmission, GABAergic
Parent terms: is a regulation of synaptic transmission, GABAergic; is a positive regulation of synaptic transmission
Regulates: positively regulates synaptic transmission, GABAergic
